# axon degeneration

Organism: Rattus norvegicus
Source: Rat Genome Database, Mammalian Phenotype annotations

retrogressive pathologic change in the single process of a nerve cell

Genes whose perturbation gives this phenotype (1):
- Slc9a6 (solute carrier family 9 member A6): PMID:34928329

Further genes annotated to more specific terms (1):
Ngly1

Identifier: MP:0005405
Synonyms: axonal degeneration
Parent terms: is a neurodegeneration
Child terms with annotated genes: axonal dystrophy (1)
